Gene list: MP_DECREASED_LIVER_FREE_FATTY_ACIDS_LEVEL
Species: Mus musculus
Database: MSigDB 2026.2.Mm, Mammalian Phenotype Ontology
Description: reduced liver concentration of the fatty acids which occur in plasma as a result of lipolysis in adipose tissue or when plasma triacyglycerols are taken into tissues
Exact source: MP:0010360

Members (9):
- Arv1 (ARV1 homolog, fatty acid homeostasis modulator)
- Atp10a (ATPase, class V, type 10A)
- Cd36 (CD36 molecule)
- Dennd5b (DENN domain containing 5B)
- Fads3 (fatty acid desaturase 3)
- Iigp1c (interferon inducible GTPase 1C)
- Plin5 (perilipin 5)
- Sra1 (steroid receptor RNA activator 1)
- Tnf (tumor necrosis factor)
